Organism: Rattus norvegicus
Source: Alliance of Genome Resources disease annotations
Evidence codes: IEA electronic annotation

Associated genes (1):
- Cd79a (CD79a molecule): implicated via orthology, IEA based on CD79A (Hsa)

Disease: agammaglobulinemia 3
An agammaglobulinemia that has material basis in homozygous mutation in the CD79A gene on chromosome 19q13.2.
Identifier: DOID:0081137
Synonyms: Agammaglobulinemia 3, Autosomal Recessive; AGAMMAGLOBULINEMIA, AUTOSOMAL RECESSIVE, DUE TO CD79A DEFECT; AGM3; CD79A-RELATED CONDITION
Parent terms: is a autosomal recessive disease; is a agammaglobulinemia
